PBXIP1 (PBX homeobox interacting protein 1)
Homo sapiens, RegNetwork

Targets (5):
WASHC3, UBQLN4, DPPA2, TSNAX, CCDC85B
